microRNA set: BTAF1
Species: Homo sapiens
Database: miEAA, miRTarBase mature

microRNAs (6):
hsa-miR-505-3p, hsa-miR-92a-3p, hsa-miR-10a-5p, hsa-miR-15b-5p, hsa-miR-183-5p, hsa-miR-16-5p
